# regulation of retinal ganglion cell axon guidance

Organism: Rattus norvegicus
Source: Gene Ontology annotations
Aspect: biological process
Evidence codes: IEA electronic annotation; ISO sequence orthology; ISS sequence or structural similarity

Any process that modulates the frequency, rate, or extent of retinal ganglion cell axon guidance, the process in which the migration of an axon growth cone of a retinal ganglion cell (RGC) is directed to its target in the brain in response to a combination of attractive and repulsive cues.

Genes annotated directly (1):
- Pou4f2 (POU class 4 homeobox 2): involved in, ISS; IEA; ISO

Further genes annotated to more specific terms (2):
- Atoh7 (atonal bHLH transcription factor 7)
- Slit2 (slit guidance ligand 2)

Identifier: GO:0090259
Parent terms: is a regulation of axon guidance
Regulates: regulates retinal ganglion cell axon guidance
Child terms with annotated genes: negative regulation of retinal ganglion cell axon guidance (1); positive regulation of retinal ganglion cell axon guidance (1)
